# ME-180

Organism: Homo sapiens
Source: Harmonizome dataset COSMIC Cell Line Gene CNV Profiles
Set type: cell line
Association: gene-cell line associations by copy number variation of gene across cell lines
Measurement: copy number variation by microarray

disease: epidermoid carcinoma (cervix primary) (Cell Line Ontology, CLO_0007657)

High copy number (582):
NINJ1, PALM2AKAP2, FRRS1L, OR13F1, TRIM14, TXNDC8, C9orf57, SLC46A2, NANS, PGAP4, TMEM245, AGTPBP1, STOX1, MRPL50, DNAJC25, PRPF4, ZNF462, PTPN3, RORB, NIPSNAP3A, NIPSNAP3B, PPP3R2, CDK5RAP2, GDA, SVEP1,
WDR31, ABITRAM, SNX30, SNORD98, MIR3074, PLPPR1, KLF4, EPB41L4B, MIR3134, PSMD5, MEGF9, RAD23B, ELP1, KIAA1958, CCAR1, GAS1, GNG10, BSPRY, CTNNAL1, SHOC1, CARD19, OR13C4, OR13C5, OR13C2, ECPAS,
ABCA1, C9orf152, INIP, DNAJC25-GNG10, DDX21, ZFAND5, ACTL7B, UGCG, ACTL7A, CORO2A, FBXW2, OR13C3, OR13C8, ZNF483, CDC26, ZNF883, WNK2, MIR32, SEC61B, NAMA, MUSK, PTBP3, DIRAS2, DDX50, ZNF189,
OR13C9, TET1, BAAT, ZFP37, SUSD3, TXN, SUSD1, OR13D1, TRPM6, LOC100507346, LOC286367, PHF19, PTGR1, LOC100506834, C5, HSDL2, FKBP15, LRRC37A5P, LOC100288842, SLC31A1, LOC389765, C9orf40, CARNMT1, ALG2, FAM225A,
MIR548Q, RNF20, LOC440173, MIR23B, SMC2, ALDOB, ANP32B, TBC1D2, PTCH1, RNF183, LPAR1, OR2K2, GRIN3A, SLC31A2, MIR4668, INVS, LOC100128076, GGTA1P, PPA1, TRIM32, PCA3, ASPN, FAM120A, STOM, AIFM2,
RASEF, LOC286359, PRUNE2, NOL8, CEP78, LOC100132781, NCBP1, LOC100132077, NUTM2F, ANXA1, ZNF510, SLC71A2, SLC71A3P, PALD1, SPTLC1, SAR1A, MIR548H3, NUTM2G, SUGT1P4-STRA6LP-CCDC180, KIF27, FAM120AOS, GCNT1, TDRD7, MIRLET7A1, MIRLET7F1,
CAVIN4, PTPDC1, LINC02603, LRRC20, SNORA84, XPA, TMOD1, NEUROG3, TBATA, ERP44, RMI1, VPS26A, SLC28A3, TMC1, NR4A3, ANKRD19P, ZNF169, EIF4EBP2, IARS1, LINC00475, SRGN, TSPAN15, CDC14B, OGN, LOC100499484,
PSAT1, SUPV3L1, STX17, PCSK5, KIFBP, MACROH2A2, IDNK, ZNF484, TSTD2, ALDH1A1, ADAMTS14, FOXB2, SYK, NFIL3, SLC35D2, HKDC1, HK1, UBQLN1, FGD3, MIR4291, AUH, HNRNPK, BICD2, LOC441454, RFK,
LOC441455, TLE1, NPFFR1, RPSAP9, FBP2, LOC100129316, NTRK2, MIR7-1, PRXL2C, NAA35, NODAL, HABP4, ZNF782, TEX10, FBP1, QNG1, FRMD3, MIRLET7D, MIR2278, GSN, RAB14, OMD, TYSND1, TMEFF1, GKAP1,
CNTRL, ROR2, MIR3910-2, MIR4670, AOPEP, MIR3910-1, PHF2, COL13A1, CCDC180, ECM2, FAM241B, PRF1, TLE4, GNA14, TACR2, SNORA70C, BARX1, FAM120A2P, HSD17B3, ZNF367, FOXE1, OR1N1, OR1N2, SLC25A16, SPATA31D5P,
MIR4478, DAB2IP, DDIT4, OR1L8, STRBP, LHX6, TRMO, ATOH7, VPS13A, MRRF, PTGS1, DNAJB12, PBLD, SPATA31D4, SPATA31D3, TTLL11, IPPK, LRRTM3, MYPN, MORN5, LOC100128361, OR1J1, OR1J2, VPS13A-AS1, OR1J4,
RUFY2, HEMGN, SIRT1, NDUFA8, LINC00474, RBM18, MIR600HG, MICU1, DNA2, HNRNPH3, CENPP, TLR4, DNAJC12, HERC4, ZNF322, MIR4676, MSS51, PPP3CB, MYOZ1, SYNPO2L, PAPPA, USP54, P4HA1, FAM149B1, PLIN2,
SCARNA8, HAUS6, MCU, CHCHD1, ZSWIM8, DNAJC9, RRAGA, BMS1P4, GLUD1P3, NDST2, NUDT13, SEC24C, OIT3, PLA2G12B, POFUT4, AGAP5, ECD, JMJD1C-AS1, DNAJC9-AS1, MRPS16, RPS6, JMJD1C, NRBF2, DENND4C, MIR1296,
LOC642361, TTC39B, ZNF365, ZMIZ1-AS1, ADO, KCNMA1, EGR2, SNAPC3, DLG5-AS1, MBL1P, DLG5, LINC00856, PPIF, EIF5AL1, LINC00595, ZMIZ1, SFTPD, LOC100288974, TMEM254, TMEM254-AS1, ANXA11, POLR3A, PLAC9, LINC00857, RPS24,
HMGCS1, CCL28, PAIP1, C5orf34, TMEM267, MRPS30, HCN1, FGF10, NNT, LOC340107, IFNE, IFNA1, IFNA8, IFNA2, IFNA13, IFNA6, KLHL9, IFNA5, IFNA22P, IFNA10, IFNA14, IFNA7, IFNA16, IFNA17, IFNA4,
IFNA21, IFNW1, IFNB1, C10orf105, VSIR, PSAP, CYLC2, CDH23, TRPM3, ABHD17B, SLC29A3, CFAP95, PTAR1, LOC494127, KLF9, MAMDC2, APBA1, ISCA1, COL15A1, TUT7, FXN, PRKACG, BANCR, GABBR2, MIR204,
FAM225B, ERCC6L2, C9orf85, UNC5B, NMRK1, PIP5K1B, TRAF1, ANKS6, TGFBR1, SMC5, FANCC, CEMIP2, GALNT12, TJP2, C9orf153, LINC02872, UNC5B-AS1, OSTF1, ENTREP1, LINC00092, ERCC6L2-AS1, HACD4, MIR491, GOLM1, LOC158435,
GNAQ, SPOCK2, SLC44A1, PCBD1, SGPL1, DELEC1, CHST3, FKTN, MSANTD3-TMEFF1, MSANTD3, TMEM38B, TAL2, LOC158434, FOCAD, MIR4474, PDCL, RC3H2, SNORD90, OR1K1, OR5C1, ANAPC16, ASCC1, GPR21, OR1L1, OR1L6,
OR1L4, OR1Q1, OR1L3, OR1B1, CTNNA3, ZBTB26, FSD1L, ZBTB6, RABGAP1, SPATA31D1, MLLT3, MIR4473, SNORA30, NRG3, ASTN2, ANXA7, ANXA2P3, SNORA11, MIR1256, VCL, AP3M1, PLAU, CFAP70, CAMK2G, C10orf55,
REEP3, SAXO1, MIR4509-1, SNORD27, SLC24A2, SH3GL2, ADK, MIR3152, ADAMTSL1, ZNF503, ZNF503-AS2, LRMDA, ACER2, ZNF503-AS1, LINC03041, PSIP1, KDM4C, HERC2P3, SFTPA1, KAT6B, PRXL2A, COMTD1, SH2D4B, SFTPA2, BEND3P3,
TSPAN14, VDAC2, DUSP13B, LOC389705, SAMD8, CER1, FREM1, DUSP29, GOLGA6L6, HERC2P7, GOLGA8CP, BNC2, DMRT3, CNTLN, SMARCA2, DMRT2, KCNV2, VLDLR, PUM3, GLIS3-AS1, GLIS3, CCDC171, GLDC, MAT1A, ZCCHC24,
DYDC1, PTPRD, KANK1, RFX3, DMRT1, DOCK8-AS1, REREP3, NFIB, ZNG1A, FOXD4, LINC00583, ZDHHC21, PLPP6, UHRF2, SLC1A1, TPD52L3, SPATA6L, RCL1, AK3, CDC37L1, IL33, DYDC2, DOCK8, LURAP1L, PDCD1LG2,
CD274, POTEB, NBEAP1, NF1P2, LOC727924, TYRP1, MPDZ, LOC646214, OR4N4, OR4N3P, OR4M2, RANBP6, MIR4665, PLGRKT, CXADRP2, BRD10, MLANA, ERMP1, LSP1P3, PRDM9, CDH10, PMCHL1, CDH9, CDH12, CDH18,
GUSBP1, IGHG1, IGHE, IGHD, ADAM6, FAM30A, LINC00226

Low copy number (4):
- PCDHA8 (protocadherin alpha 8)
- PCDHA9 (protocadherin alpha 9)
- TGFBR2 (transforming growth factor beta receptor 2)
- ALG1L2 (ALG1 chitobiosyldiphosphodolichol beta-mannosyltransferase like 2)
